Dental follicle(DF) cell, Molar
Homo sapiens, CellMarker 2.0

Papers: Autocrine regulation of mesenchymal progenitor cell fates orchestrates tooth eruption. Proceedings of the National Academy of Sciences of the United States of America 2019 (PMID 30509999)
Tissue: Molar
Condition: normal

Marker genes (3):
- ACTA2 (actin alpha 2, smooth muscle): experiment (PMID 30509999)
- MKX (mohawk homeobox): experiment (PMID 30509999)
- SPON1 (spondin 1): experiment (PMID 30509999)
